7BS non-methyltransferases
Homo sapiens, HGNC gene groups

References: PMID:39351878.

Identifier: HGNC group 3462
Parent terms: subgroup of Seven-beta-strand methyltransferase motif containing

Members (5):
- NDUFAF5 (NADH:ubiquinone oxidoreductase complex assembly factor 5)
- SAMTOR (S-adenosylmethionine sensor upstream of mTORC1)
- SMS (spermine synthase)
- SRM (spermidine synthase)
- TYW2 (tRNA wybutosine-synthesizing protein 2)
